Organism: Mus musculus
Source: Alliance of Genome Resources curated wild-type expression (part 11 of 11)
Aspect: anatomical structure
Further genes annotated only to more specific terms: 830

Genes expressed here, continued:
- Lcor: (TS17, RNA in situ) PMID:20059953; (TS19, RNA in situ) PMID:20059953
- Grin3b: (TS19, RNA in situ) PMID:16602821; (TS23, RNA in situ) PMID:16602821; 1 more
- Taldo1: (TS22, RNA in situ) PMID:14681479
- Rwdd2b: (TS20, RNA in situ) PMID:10729227
- Vangl1: (TS27, RNA in situ) PMID:16487141
- Nav2: (TS23, RNA in situ) PMID:15158073
- Grtp1 (GH regulated TBC protein 1): (TS28, RNA in situ) PMID:16602821; (TS23, RNA in situ) PMID:16602821; 1 more
- Atr: (TS23, RNA in situ) PMID:16602821; (TS19, RNA in situ) PMID:16602821; 2 more
- Cimip2c: (TS19, RNA in situ) PMID:16602821; (TS23, RNA in situ) PMID:16602821
- Pik3c2b: (TS22, RNA in situ) PMID:14681479
- Tsc1: (TS19, RNA in situ) PMID:16602821; (TS23, RNA in situ) PMID:16602821; 1 more
- Ttc3: (TS22, RNA in situ) PMID:14681479; (TS22, RNA in situ) PMID:12466854; 3 more
- Sdc1: (TS17, immunohistochemistry) PMID:12761845
- Mir679: (TS23, RNA in situ) PMID:21267068
- Habp4: (TS28, RNA in situ) PMID:16602821; (TS23, RNA in situ) PMID:16602821; 1 more
- Gria2: (TS28, RT-PCR); (TS19, RNA in situ) PMID:16602821; 2 more
- Magea6: (TS22, RT-PCR); (TS17, RT-PCR); 1 more
- Emilin3: (TS17, RNA in situ) PMID:22334695
- Snap25: (TS20, western) PMID:37113766; (TS17, western) PMID:37113766; 9 more
- Cfh: (TS23, RNA in situ) PMID:16602821; (TS19, RNA in situ) PMID:16602821; 1 more
- Cd53: (TS28, RT-PCR)
- Atp1a1: (TS22, RNA in situ) PMID:14681479
- Zfp60: (TS21, RNA in situ) PMID:15618518; (TS28, knock-in reporter) PMID:24194600
- Aif1: (TS22, immunohistochemistry) PMID:35217866
- Lingo1: (TS28, RNA in situ) PMID:16602821; (TS17, RNA in situ) PMID:18848646; 5 more
- Elavl4: (TS19, immunohistochemistry) PMID:33462115; (TS19, RNA in situ) PMID:16602821; 3 more
- Aimp1: (TS22, RNA in situ) PMID:10878614
- Ufd1: (TS28, RT-PCR) PMID:14614146
- Zfp358: (TS22, RNA in situ) PMID:14681479; (TS21, RNA in situ) PMID:15618518
- Sox10: (TS21, RNA in situ) PMID:15618518; (TS27, RNA in situ) PMID:15618518
- Slc6a15: (TS23, RNA in situ) PMID:21267068
- Gpnmb: (TS28, knock-in reporter) PMID:24194600
- Bach1: (TS22, RNA in situ) PMID:14681479; (TS28, knock-in reporter) PMID:24194600; 1 more
- Setdb2: (TS22, RNA in situ) PMID:14681479
- Usp22: (TS20, RNA in situ) PMID:16378762; (TS17, RNA in situ) PMID:16378762; 1 more
- Limk1: (TS28, RT-PCR)
- Atp2b3: (TS22, RNA in situ) PMID:14681479
- Spata6: (TS28, knock-in reporter) PMID:24194600
- Gad2: (TS28, RNA in situ) PMID:17150206; (TS20, RNA in situ) PMID:10931484; 8 more
- Rptor: (TS23, RNA in situ) PMID:16602821; (TS28, RNA in situ) PMID:16602821; 1 more
- Mcts2 (malignant T cell amplified sequence 2): (TS23, RNA in situ) PMID:24063864; (TS20, RNA in situ) PMID:24063864
- Pde3a: (TS22, RNA in situ) PMID:14681479
- Mlxipl: (TS21, RNA in situ) PMID:15618518; (TS22, RNA in situ) PMID:11230181
- Snph: (TS28, knock-in reporter) PMID:24194600
- Slc43a2: (TS23, RNA in situ) PMID:21267068
- Dmtn (dematin actin binding protein): (TS28, RNA in situ) PMID:16602821; (TS23, RNA in situ) PMID:16602821; 1 more
- Atp6v1g2: (TS22, RNA in situ) PMID:14681479
- Six5: (TS22, RNA in situ) PMID:14681479; (TS21, RNA in situ) PMID:15618518
- F2rl1: (TS19, RNA in situ) PMID:16602821; (TS23, RNA in situ) PMID:16602821; 1 more
- Ca10: (TS28, immunohistochemistry) PMID:12531530; (TS22, RNA in situ) PMID:14681479
- Rtn4rl1: (TS28, RNA in situ) PMID:14664809
- Tfec: (TS28, knock-in reporter) PMID:24194600
- Adcyap1r1: (TS17, RNA in situ) PMID:9689127; (TS17, RNA in situ) PMID:9729410
- Nrgn: (TS21, RNA in situ) PMID:20693275
- Sox17 (SRY (sex determining region Y)-box 17): (TS19, RNA in situ) PMID:16602821; (TS23, RNA in situ) PMID:16602821; 1 more
- Mapre2: (TS23, RNA in situ) PMID:21267068
- Tlr5 (toll-like receptor 5): (TS27, RNA in situ) PMID:16033648
- Ret: (TS20, RNA in situ) PMID:10860579; (TS21, RNA in situ) PMID:15618518; 4 more
- Hpcal4 (hippocalcin-like 4): (TS28, knock-in reporter) PMID:24194600
- Cryab (crystallin, alpha B): (TS23, RNA in situ) PMID:16602821; (TS19, RNA in situ) PMID:16602821; 1 more
- Agt: (TS28, RNA in situ) PMID:16602821
- Gdi2: (TS22, RNA in situ) PMID:14681479
- Hyls1: (TS23, RNA in situ) PMID:15843405
- Slc17a8: (TS23, RNA in situ) PMID:21267068
- Tmem14a: (TS28, knock-in reporter) PMID:24194600
- Zhx3: (TS28, knock-in reporter) PMID:24194600; (TS22, RNA in situ) PMID:14681479
- Htr5a (5-hydroxytryptamine (serotonin) receptor 5A): (TS28, RNA in situ) PMID:16602821; (TS28, RT-PCR); 2 more
- Pcx: (TS22, RNA in situ) PMID:14681479
- Ccl7: (TS28, RNA in situ) PMID:16602821; (TS19, RNA in situ) PMID:16602821; 1 more
- Maged1: (TS22, RT-PCR); (TS17, RT-PCR); 1 more
- Slc11a1: (TS28, RT-PCR)
- Rbp4: (TS28, RNA in situ) PMID:16602821; (TS28, knock-in reporter) PMID:24194600; 1 more
- Ncoa7: (TS28, knock-in reporter) PMID:24194600
- Pigq: (TS22, RNA in situ) PMID:14681479
- Inpp5j: (TS22, RNA in situ) PMID:14681479
- Cldn19 (claudin 19): (TS23, RNA in situ) PMID:21267068
- Psd2: (TS28, RNA in situ) PMID:16707115
- Vps13a: (TS19, RNA in situ) PMID:16602821; (TS28, RNA in situ) PMID:16602821; 1 more
- Hlx: (TS20, RNase protection) PMID:1672660
- Evl: (TS28, RNA in situ) PMID:16602821; (TS27, western) PMID:10069337; 4 more
- Igf1r: (TS28, RT-PCR)
- Tbc1d4: (TS28, knock-in reporter) PMID:24194600
- Sltm: (TS27, RNA in situ) PMID:16033648
- Plxna1: (TS20, RNA in situ) PMID:15996756; (TS28, RNA in situ) PMID:16602821; 5 more
- Prickle1 (prickle planar cell polarity protein 1): (TS28, RT-PCR) PMID:17868671
- Galnt10: (TS22, RNA in situ) PMID:11278534; (TS22, RNA in situ) PMID:14681479
- Eif4e: (TS19, RT-PCR) PMID:26095252
- Mpl: (TS27, immunohistochemistry) PMID:20667107; (TS28, immunohistochemistry) PMID:20667107
- Pnmt: (TS28, knock-in reporter) PMID:24194600
- Sema4g: (TS22, RNA in situ) PMID:10495281; (TS23, RNA in situ) PMID:21267068
- Nr2e1: (TS21, RNA in situ) PMID:15618518; (TS17, RNA in situ) PMID:15618518; 1 more
- Gstp2: (TS22, RNA in situ) PMID:14681479
- Ppp1r1a: (TS23, RNA in situ) PMID:21267068
- Pip4k2b: (TS22, RNA in situ) PMID:14681479
- Zfp52: (TS23, RNA in situ) PMID:21267068
- Peli1 (pellino 1): (TS28, knock-in reporter) PMID:24194600; (TS23, RNA in situ) PMID:21267068
- Htr1b: (TS28, RT-PCR); (TS23, RNA in situ) PMID:16602821; 2 more
- Prune1: (TS28, knock-in reporter) PMID:24194600; (TS28, RNA in situ) PMID:16602821; 2 more
- Zfp647: (TS23, RNA in situ) PMID:21267068
- Camk1g: (TS26, RNA in situ) PMID:17056143; (TS23, RNA in situ) PMID:16602821; 3 more
- Epha3: (TS19, RNA in situ) PMID:11493561; (TS19, RNA in situ) PMID:16602821; 3 more
- Lrp10: (TS28, RNA in situ) PMID:16602821; (TS23, RNA in situ) PMID:16602821
- Atp1b3: (TS28, RNA in situ) PMID:16602821
- Mrpl47: (TS28, knock-in reporter) PMID:24194600
- Mcl1: (TS28, RT-PCR)
- Ogt (O-linked N-acetylglucosamine (GlcNAc) transferase (UDP-N-acetylglucosamine:polypeptide-N-acetylglucosaminyl transferase)): (TS22, RNA in situ) PMID:14681479
- Aldh1l1: (TS22, RNA in situ) PMID:14681479; (TS20, immunohistochemistry) PMID:17111379
- Scmh1: (TS21, RNA in situ) PMID:10653359
- Ascl2: (TS22, RNA in situ) PMID:14681479
- Slc6a7 (solute carrier family 6 (neurotransmitter transporter, L-proline), member 7): (TS23, RNA in situ) PMID:21267068
- Cyp2u1: (TS28, knock-in reporter) PMID:24194600
- Azgp1: (TS28, RT-PCR)
- Galnt14: (TS23, RNA in situ) PMID:21267068; (TS22, RNA in situ) PMID:14681479
- Gabbr1: (TS23, RNA in situ) PMID:16602821; (TS19, RNA in situ) PMID:16602821; 1 more
- Mlycd: (TS22, RNA in situ) PMID:14681479
- Gnai2: (TS22, RNA in situ) PMID:14681479
- Hmgb3: (TS21, RNA in situ) PMID:15618518; (TS27, RNA in situ) PMID:15618518
- Thnsl1: (TS19, RNA in situ) PMID:16602821; (TS23, RNA in situ) PMID:16602821; 1 more
- Sf3b3: (TS27, RNA in situ) PMID:16033648
- Eci2: (TS22, RNA in situ) PMID:14681479
- Sv2a (synaptic vesicle glycoprotein 2a): (TS22, immunohistochemistry) PMID:23937191; (TS22, RNA in situ) PMID:14681479; 2 more
- Pafah1b2: (TS22, RNA in situ) PMID:14681479; (TS28, RT-PCR)
- Cryzl1: (TS22, RNA in situ) PMID:12466854; (TS22, RNA in situ) PMID:14681479
- Foxn3: (TS21, RNA in situ) PMID:15618518
- Enpp1: (TS19, RNA in situ) PMID:16602821; (TS28, RNA in situ) PMID:16602821; 1 more
- Padi2: (TS28, knock-in reporter) PMID:24194600; (TS28, western) PMID:19830834
- Pfas: (TS22, RNA in situ) PMID:14681479
- H2-DMa: (TS28, RT-PCR)
- Fgf9: (TS22, RNA in situ) PMID:14681479; (TS28, RT-PCR)
- Nudt21: (TS28, RNA in situ) PMID:16602821; (TS22, RNA in situ) PMID:14681479; 3 more
- Abi1: (TS28, RT-PCR)
- Fgfrl1: (TS19, RNA in situ) PMID:16602821; (TS28, RNA in situ) PMID:16602821; 1 more
- Cyp4f13: (TS22, RNA in situ) PMID:14681479
- Zfp385a (zinc finger protein 385A): (TS28, RNA in situ) PMID:16602821; (TS23, RNA in situ) PMID:16602821; 3 more
- Morc3: (TS22, RNA in situ) PMID:12466854
- Slc4a8: (TS22, RNA in situ) PMID:14681479; (TS23, RNA in situ) PMID:21267068
- Clcn2: (TS19, RNA in situ) PMID:16602821; (TS23, RNA in situ) PMID:16602821; 1 more
- Gnaq: (TS23, RNA in situ) PMID:16602821; (TS19, RNA in situ) PMID:16602821; 1 more
- Tcf3: (TS22, RNA in situ) PMID:28958789; (TS20, RNA in situ) PMID:28958789; 2 more
- Hecw1: (TS22, RNA in situ) PMID:14681479
- Plpp6: (TS28, knock-in reporter) PMID:24194600
- Kifc1: (TS22, RNA in situ) PMID:14681479
- Dusp2 (dual specificity phosphatase 2): (TS23, RNA in situ) PMID:16602821; (TS19, RNA in situ) PMID:16602821; 1 more
- Lrrcc1: (TS28, knock-in reporter) PMID:24194600
- Lrp8 (low density lipoprotein receptor-related protein 8, apolipoprotein e receptor): (TS21, RNA in situ) PMID:30146491
- Tank: (TS28, RT-PCR)
- Sult2b1: (TS22, RNA in situ) PMID:14681479
- A330009N23Rik: (TS23, RNA in situ) PMID:16602821; (TS23, RNA in situ) PMID:21267068; 2 more
- Pkib: (TS28, RT-PCR)
- Fndc4: (TS17, RNA in situ) PMID:12384288; (TS19, RNA in situ) PMID:12384288
- Ptges: (TS22, RNA in situ) PMID:14681479
- Wnt16: (TS19, RNA in situ) PMID:35831952; (TS17, RNA in situ) PMID:35831952
- Slc46a3 (solute carrier family 46, member 3): (TS28, knock-in reporter) PMID:24194600
- Gm5795: (TS23, RNA in situ) PMID:21267068
- Slc75a1 (solute carrier family 75 member 1): (TS28, knock-in reporter) PMID:24194600
- Otop3: (TS23, RNA in situ) PMID:21267068
- Ezr: (TS21, RNA in situ) PMID:15465499; (TS20, RNA in situ) PMID:15465499; 6 more
- Epb41: (TS19, RNA in situ) PMID:16602821; (TS23, RNA in situ) PMID:16602821; 1 more
- Colgalt2: (TS19, RNA in situ) PMID:16602821; (TS28, RNA in situ) PMID:16602821; 1 more
- Cars1: (TS22, RNA in situ) PMID:14681479
- Zfp821: (TS21, RNA in situ) PMID:15618518
- Pak1: (TS28, northern) PMID:10352232; (TS28, RNA in situ) PMID:16602821; 4 more
- Zcrb1: (TS27, RNA in situ) PMID:16033648
- Dnajb12 (DnaJ heat shock protein family (Hsp40) member B12): (TS28, knock-in reporter) PMID:24194600
- Rassf10: (TS27, RT-PCR) PMID:32047266; (TS23, RT-PCR) PMID:32047266; 1 more
- Zeb2: (TS22, RNA in situ) PMID:14681479; (TS19, RNA in situ) PMID:20059953; 2 more
- Acadl: (TS22, RNA in situ) PMID:14681479
- Mthfsl: (TS22, RNA in situ) PMID:14681479
- Anxa5: (TS28, RT-PCR); (TS28, RNA in situ) PMID:16602821
- Acot2: (TS22, RNA in situ) PMID:14681479
- Slc22a17: (TS28, RNA in situ) PMID:16602821; (TS22, RNA in situ) PMID:14681479; 2 more
- Dnm2: (TS19, RNA in situ) PMID:16602821; (TS28, RNA in situ) PMID:16602821; 1 more
- Ddah2: (TS22, RNA in situ) PMID:14681479
- Pecam1: (TS28, RNA in situ) PMID:16602821; (TS19, RNA in situ) PMID:16602821; 2 more
- Parg: (TS28, knock-in reporter) PMID:24194600
- Rab11fip5: (TS28, knock-in reporter) PMID:24194600
- Ass1: (TS22, RNA in situ) PMID:14681479
- Barhl2: (TS19, RNA in situ) PMID:20059953; (TS19, RNA in situ) PMID:14998930; 5 more
- Pdlim4: (TS27, RNA in situ) PMID:15618518; (TS21, RNA in situ) PMID:15618518
- Trip13: (TS28, knock-in reporter) PMID:24194600; (TS22, RNA in situ) PMID:14681479
- Ldb1: (TS23, RNA in situ) PMID:16602821; (TS28, RNA in situ) PMID:16602821; 3 more
- Gja1: (TS22, RNA in situ) PMID:14681479
- Nup37: (TS28, knock-in reporter) PMID:24194600
- Ptger3: (TS28, RT-PCR)
- Chrm5: (TS28, RNA in situ) PMID:16602821; (TS23, RNA in situ) PMID:16602821; 1 more
- Gdf15: (TS28, RT-PCR) PMID:10524241; (TS24, RT-PCR) PMID:10524241
- Akr1a1: (TS22, RNA in situ) PMID:14681479
- Kcnj5: (TS28, RT-PCR)
- Tmod3: (TS22, RNA in situ) PMID:14681479
- Gabrb2: (TS22, RNA in situ) PMID:14681479; (TS19, RNA in situ) PMID:16602821; 2 more
- Hacd3: (TS19, RNA in situ) PMID:16602821; (TS28, RNA in situ) PMID:16602821; 1 more
- Pitpnm2: (TS28, RNA in situ) PMID:16602821; (TS19, RNA in situ) PMID:16602821; 1 more
- Dock11: (TS28, knock-in reporter) PMID:24194600
- Scube2: (TS17, RNA in situ) PMID:21822616; (TS19, RNA in situ) PMID:21822616
- Actg1: (TS19, RNA in situ) PMID:16602821; (TS23, RNA in situ) PMID:16602821; 2 more
- Zeb1: (TS23, RNA in situ) PMID:16602821; (TS28, RNA in situ) PMID:16602821; 2 more
- Slc8a3: (TS23, RNA in situ) PMID:21267068; (TS28, knock-in reporter) PMID:24194600
- Boll: (TS27, RNA in situ) PMID:16033648
- Fgf2: (TS20, immunohistochemistry) PMID:11819092; (TS22, immunohistochemistry) PMID:11819092; 1 more
- R3hdm1: (TS28, knock-in reporter) PMID:24194600
- Brd2: (TS19, immunohistochemistry) PMID:15063089; (TS21, RNA in situ) PMID:15618518; 1 more
- Mnx1: (TS17, RNA in situ) PMID:15618518
- Zfp180: (TS19, RNA in situ) PMID:20059953
- Mettl6: (TS22, RNA in situ) PMID:14681479
- Ccdc28a: (TS28, knock-in reporter) PMID:24194600
- Ctdspl: (TS28, knock-in reporter) PMID:24194600
- Rps6ka3: (TS23, RNA in situ) PMID:16602821; (TS19, RNA in situ) PMID:16602821; 1 more
- Elof1: (TS28, knock-in reporter) PMID:24194600
- Lmf1: (TS23, RT-PCR) PMID:25302068; (TS21, RT-PCR) PMID:25302068; 1 more
- Maz: (TS17, RNA in situ) PMID:9986727; (TS22, RNA in situ) PMID:14681479
- Rorb: (TS21, knock-in reporter) PMID:31332038; (TS23, RNA in situ) PMID:21267068; 3 more
- Cdk2: (TS22, RNA in situ) PMID:14681479
- Ctbp1: (TS19, RNA in situ) PMID:20059953; (TS17, RNA in situ) PMID:20059953
- Adcy7: (TS28, northern) PMID:9060410; (TS22, RNA in situ) PMID:14681479
- Arid3b (AT-rich interaction domain 3B): (TS27, RNA in situ) PMID:15618518
- Abca2: (TS26, RT-PCR) PMID:22860215; (TS23, RT-PCR) PMID:22860215; 2 more
- Myorg: (TS28, knock-in reporter) PMID:24194600
- Foxq1: (TS27, RNA in situ) PMID:15618518
- Ahcy: (TS22, RNA in situ) PMID:14681479
- Ppfia1: (TS23, RNA in situ) PMID:16602821; (TS28, western) PMID:21618221; 2 more
- Txnip: (TS22, RNA in situ) PMID:14681479
- Nr1d2 (nuclear receptor subfamily 1, group D, member 2): (TS22, RNA in situ) PMID:14681479
- Wdr13: (TS23, RNA in situ) PMID:16602821; (TS19, RNA in situ) PMID:16602821; 1 more
- Gldc: (TS22, RNA in situ) PMID:14681479; (TS19, RNA in situ) PMID:16602821; 2 more
- Ang (angiogenin, ribonuclease, RNase A family, 5): (TS28, knock-in reporter) PMID:24194600
- Htr2c: (TS28, RNA in situ) PMID:16602821; (TS28, RT-PCR)
- Csnk1d: (TS23, RNA in situ) PMID:16602821; (TS28, RNA in situ) PMID:16602821; 1 more
- Fgr: (TS17, immunohistochemistry); (TS19, immunohistochemistry)
- Foxa3: (TS19, RNA in situ) PMID:16602821; (TS28, RNA in situ) PMID:16602821; 1 more
- Cox4i1: (TS22, RNA in situ) PMID:14681479; (TS28, RT-PCR)
- Neurod4: (TS23, RNA in situ) PMID:16602821; (TS17, RNA in situ) PMID:20059953; 5 more
- Rnase1: (TS28, RT-PCR)
- Khdrbs2: (TS27, RNA in situ) PMID:16033648
- Cdkn1a: (TS28, RNA in situ) PMID:16602821; (TS19, RNA in situ) PMID:16602821; 6 more
- Zfp773: (TS21, RNA in situ) PMID:15618518
- Sfxn1: (TS28, knock-in reporter) PMID:24194600
- Hagh: (TS22, RNA in situ) PMID:14681479
- Tusc3 (tumor suppressor candidate 3): (TS22, RNA in situ) PMID:14681479
- Kifc2 (kinesin family member C2): (TS22, RNA in situ) PMID:14681479
- Mir26a-1: (TS28, northern) PMID:15845075; (TS27, northern) PMID:15845075
- Ror2: (TS20, RNA in situ) PMID:10651906; (TS17, RNA in situ) PMID:11429290
- Dvl2: (TS19, RNA in situ) PMID:16602821; (TS28, RNA in situ) PMID:16602821; 2 more
- Npepps: (TS22, RNA in situ) PMID:14681479
- Sema4f: (TS24, RNA in situ) PMID:21945643; (TS28, western) PMID:21945643; 4 more
- Tra2b: (TS27, RNA in situ) PMID:16033648
- Neil3: (TS28, RT-PCR) PMID:19426544; (TS21, RT-PCR) PMID:19426544; 2 more
- Acadm: (TS23, RNA in situ) PMID:16602821; (TS28, RNA in situ) PMID:16602821; 2 more
- Cntn3: (TS22, RNA in situ) PMID:14681479
- Chrna6: (TS19, RNA in situ) PMID:16602821; (TS23, RNA in situ) PMID:16602821; 1 more
- Clrn1: (TS28, knock-in reporter) PMID:24194600
- Map2k4: (TS22, RNA in situ) PMID:14681479
- Sorbs1: (TS28, RNA in situ) PMID:16602821; (TS19, RNA in situ) PMID:16602821; 1 more
- Uncx: (TS20, RNA in situ) PMID:9286595; (TS19, RNA in situ) PMID:16602821; 3 more
- Prickle2: (TS28, RT-PCR) PMID:17868671
- Syp: (TS28, RNA in situ) PMID:16602821; (TS23, RNA in situ) PMID:16602821; 1 more
- Dbr1: (TS28, knock-in reporter) PMID:24194600
- Cacna1h: (TS23, RNA in situ) PMID:12060068; (TS20, RNA in situ) PMID:12060068
- Dnajc7: (TS28, knock-in reporter) PMID:24194600
- Ckb: (TS28, knock-in reporter) PMID:24194600; (TS22, RNA in situ) PMID:14681479; 3 more
- Aff2: (TS23, RNA in situ) PMID:16602821; (TS28, RNA in situ) PMID:16602821; 3 more
- Gss: (TS22, RNA in situ) PMID:14681479
- Slc30a1: (TS22, RNA in situ) PMID:14681479
- Atg5: (TS28, RNA in situ) PMID:16602821; (TS19, RNA in situ) PMID:16602821; 1 more
- Pabpn1 (poly(A) binding protein, nuclear 1): (TS19, RNA in situ) PMID:16602821; (TS23, RNA in situ) PMID:16602821; 2 more
- Dynlrb1: (TS28, RNA in situ) PMID:16602821; (TS23, RNA in situ) PMID:16602821; 1 more
- Lipa: (TS22, RNA in situ) PMID:14681479
- Get1: (TS28, knock-in reporter) PMID:24194600; (TS22, RNA in situ) PMID:12466854
- Ednrb: (TS23, RNA in situ) PMID:16602821; (TS28, RNA in situ) PMID:16602821; 2 more
- Ybx1: (TS19, RNA in situ) PMID:20059953; (TS21, RNA in situ) PMID:17082189
- Rbm41: (TS27, RNA in situ) PMID:16033648
- Dock10: (TS23, RNA in situ) PMID:16602821; (TS19, RNA in situ) PMID:16602821; 1 more
- Rhoj: (TS28, RNA in situ) PMID:16602821; (TS19, RNA in situ) PMID:16602821; 1 more
- Hsph1: (TS28, RT-PCR)
- Plxna4: (TS22, RNA in situ) PMID:15661641
- Xpo4: (TS23, RNA in situ) PMID:16602821; (TS28, RNA in situ) PMID:16602821; 1 more
- Mgst1: (TS22, RNA in situ) PMID:14681479
- Trim71: (TS17, immunohistochemistry) PMID:20824311
- Jmjd6: (TS28, RNA in situ) PMID:16602821; (TS28, northern) PMID:14645847; 2 more
- Slc25a1: (TS28, RT-PCR) PMID:14614146
- Ghr: (TS28, RT-PCR); (TS23, RNA in situ) PMID:16602821; 2 more
- Zscan21: (TS21, RNA in situ) PMID:15618518
- Cntn2: (TS23, immunohistochemistry) PMID:8089271; (TS17, immunohistochemistry) PMID:8089271; 7 more
- Cer1: (TS22, RNA in situ) PMID:14681479
- Chtf18 (CTF18, chromosome transmission fidelity factor 18): (TS28, knock-in reporter) PMID:24194600
- Zcchc7: (TS27, RNA in situ) PMID:16033648
- Gmfb (glia maturation factor, beta): (TS17, RT-PCR) PMID:11435704
- Dmwd: (TS24, RNA in situ) PMID:7633444
- St3gal1: (TS22, RNA in situ) PMID:14681479
- Nfatc4: (TS21, RNA in situ) PMID:15618518
- Hdac10: (TS23, RNA in situ) PMID:16602821; (TS28, RNA in situ) PMID:16602821; 2 more
- Gclc: (TS22, RNA in situ) PMID:14681479; (TS22, RNA in situ) PMID:11933164; 2 more
- Atp5pf: (TS22, RNA in situ) PMID:14681479; (TS22, RNA in situ) PMID:12466854
- Aco1: (TS22, RNA in situ) PMID:17626619; (TS22, RNA in situ) PMID:14681479
- Rab40c: (TS28, knock-in reporter) PMID:24194600
- Fadd: (TS28, RT-PCR)
- Per2: (TS21, RNA in situ) PMID:15618518; (TS28, RNA in situ) PMID:16602821; 3 more
- Agpat5: (TS22, RNA in situ) PMID:14681479
- Gpr83: (TS28, RT-PCR)
- Mir103-2: (TS17, RNA in situ) PMID:20558326; (TS20, RNA in situ) PMID:20558326
- Map3k5: (TS19, RNA in situ) PMID:16602821; (TS22, RNA in situ) PMID:14681479; 2 more
- Rdh10: (TS17, RNA in situ) PMID:18399539
- Hif1a (hypoxia inducible factor 1, alpha subunit): (TS19, RNA in situ) PMID:16602821; (TS23, RNA in situ) PMID:16602821; 2 more
- Msi1 (musashi RNA-binding protein 1): (TS27, RNA in situ) PMID:16033648
- Arxes1: (TS23, RNA in situ) PMID:21267068
- Vps26c: (TS22, RNA in situ) PMID:12466854; (TS22, RNA in situ) PMID:14681479
- Snapin: (TS28, knock-in reporter) PMID:24194600
- Adra2b: (TS23, RNA in situ) PMID:16602821; (TS19, RNA in situ) PMID:16602821; 1 more
- St3gal5: (TS21, RNA in situ) PMID:11059835; (TS18, RNA in situ) PMID:11059835
- Hhip (Hedgehog-interacting protein): (TS17, RNA in situ) PMID:10050855
- Rbms2: (TS27, RNA in situ) PMID:16033648
- Esrrb: (TS22, RNA in situ) PMID:14681479; (TS22, RNA in situ) PMID:18179891; 3 more
- Kcnh1: (TS28, RT-PCR)
- AI593442: (TS22, RNA in situ) PMID:14681479
- Hipk2: (TS22, RNA in situ) PMID:14681479
- A830005F24Rik (RIKEN cDNA A830005F24 gene): (TS28, knock-in reporter) PMID:24194600
- Ndufa9: (TS22, RNA in situ) PMID:14681479
- Aup1: (TS19, RNA in situ) PMID:16602821; (TS23, RNA in situ) PMID:16602821; 1 more
- Fndc3b: (TS28, knock-in reporter) PMID:24194600
- Bcl11a: (TS22, RNA in situ) PMID:15465497; (TS21, RNA in situ) PMID:15618518; 1 more
- Tacc3: (TS21, RNA in situ) PMID:15618518
- Klhl1: (TS22, RNA in situ) PMID:19515692
- Xlr4b: (TS27, RT-PCR) PMID:15908953; (TS22, RT-PCR) PMID:15908953; 1 more
- Acvr2b: (TS28, RNA in situ) PMID:16602821; (TS19, RNA in situ) PMID:16602821; 1 more
- Camkv: (TS23, RNA in situ) PMID:21267068
- Dhcr24: (TS23, RNA in situ) PMID:16602821; (TS28, RNA in situ) PMID:16602821; 2 more
- Efemp1 (epidermal growth factor-containing fibulin-like extracellular matrix protein 1): (TS28, knock-in reporter) PMID:24194600
- Klk1b4: (TS19, RNA in situ) PMID:16602821; (TS23, RNA in situ) PMID:16602821; 1 more
- Zfp354c (zinc finger protein 354C): (TS24, immunohistochemistry) PMID:12070276
- Pcna: (TS21, immunohistochemistry) PMID:9211912; (TS21, immunohistochemistry) PMID:18651664; 5 more
- Abt1: (TS22, RNA in situ) PMID:14681479
- Sumo1: (TS28, knock-in reporter) PMID:24194600
- Npl: (TS22, RNA in situ) PMID:14681479
- Mettl16: (TS28, knock-in reporter) PMID:24194600
- Pde9a: (TS22, RNA in situ) PMID:12466854; (TS22, RNA in situ) PMID:14681479
- Acaca: (TS22, RNA in situ) PMID:14681479
- Nrxn2: (TS23, RNA in situ) PMID:7722633
- Dhfr (dihydrofolate reductase): (TS22, RNA in situ) PMID:14681479
- Pld1: (TS22, RNA in situ) PMID:14681479
- Grik1: (TS22, RNA in situ) PMID:14681479
- Gan (giant axonal neuropathy): (TS22, RNA in situ) PMID:14681479
- Snrpe: (TS28, RNA in situ) PMID:16602821; (TS23, RNA in situ) PMID:16602821; 1 more
- Trim59: (TS21, RNA in situ) PMID:15618518
- Epha6: (TS28, RNA in situ) PMID:16602821; (TS23, RNA in situ) PMID:16602821; 1 more
- Ndufa6: (TS22, RNA in situ) PMID:14681479
- Foxc1: (TS19, RNA in situ) PMID:20059953; (TS17, RNA in situ) PMID:20059953
- Tle2: (TS22, RNA in situ) PMID:14681479
- Pcca: (TS22, RNA in situ) PMID:14681479
- Rint1: (TS28, knock-in reporter) PMID:24194600
- Nsun3: (TS17, RNA in situ) PMID:23816522
- Gna13: (TS19, RNA in situ) PMID:16602821; (TS23, RNA in situ) PMID:16602821; 1 more
- Gpld1 (glycosylphosphatidylinositol specific phospholipase D1): (TS28, knock-in reporter) PMID:24194600; (TS22, RNA in situ) PMID:14681479
- Neurog2: (TS19, immunohistochemistry) PMID:19825428; (TS19, immunohistochemistry) PMID:28733161; 16 more
- Hbb-bs: (TS19, RNA in situ) PMID:16602821; (TS23, RNA in situ) PMID:16602821; 1 more
- Fli1: (TS22, RNA in situ) PMID:12466854
- Tfdp1: (TS21, RNA in situ) PMID:15618518
- Aff4: (TS22, RNA in situ) PMID:14681479
- Foxp3: (TS28, RNA in situ) PMID:16602821; (TS23, RNA in situ) PMID:16602821; 1 more
- Slc24a3: (TS23, RNA in situ) PMID:21267068
- Pfkfb3: (TS22, RNA in situ) PMID:14681479
- Sprr2a1: (TS23, RNA in situ) PMID:16602821; (TS28, RNA in situ) PMID:16602821; 1 more
- Mcm6: (TS17, RNA in situ) PMID:20059953; (TS19, RNA in situ) PMID:20059953
- Ephb2: (TS28, RNA in situ) PMID:16602821; (TS19, RNA in situ) PMID:16602821; 7 more
- Nxt1: (TS27, RNA in situ) PMID:16033648
- Rai1: (TS28, RNA in situ) PMID:16602821; (TS19, RNA in situ) PMID:16602821; 1 more
- Cd86: (TS28, RNA in situ) PMID:16602821; (TS19, RNA in situ) PMID:16602821; 1 more
- Rbm10 (RNA binding motif protein 10): (TS27, RNA in situ) PMID:16033648
- Pigk: (TS22, RNA in situ) PMID:14681479
- Unk: (TS23, immunohistochemistry) PMID:25737280
- Lgals3bp: (TS28, RT-PCR)
- Dock8: (TS28, RNA in situ) PMID:16602821
- Cops7a (COP9 signalosome subunit 7A): (TS28, knock-in reporter) PMID:24194600
- Fgf6: (TS24, RNA in situ) PMID:8883961
- Serpine2: (TS17, RNA in situ) PMID:9102311; (TS22, immunohistochemistry) PMID:8306878
- Mtcl3: (TS22, RNA in situ) PMID:14681479
- Tex2: (TS28, knock-in reporter) PMID:24194600
- Pdzk1ip1: (TS28, RNA in situ) PMID:16602821; (TS23, RNA in situ) PMID:16602821; 1 more
- Trps1: (TS22, RNA in situ) PMID:14516672
- Leng8: (TS23, RNA in situ) PMID:16602821; (TS19, RNA in situ) PMID:16602821; 1 more
- Glrp1: (TS28, RT-PCR)
- Cbln3: (TS23, RNA in situ) PMID:16602821; (TS28, knock-in reporter) PMID:24194600; 1 more
- Atf3: (TS28, RT-PCR)
- Peg3: (TS28, northern) PMID:9060410; (TS21, RNA in situ) PMID:15618518
- Dcps: (TS28, knock-in reporter) PMID:24194600
- Slc27a1: (TS22, RNA in situ) PMID:14681479; (TS23, RNA in situ) PMID:21267068
- Cdk11b: (TS22, RNA in situ) PMID:14681479
- Hgd: (TS22, RNA in situ) PMID:14681479
- Supt5: (TS27, RNA in situ) PMID:15618518
- Pnpo: (TS22, RNA in situ) PMID:14681479
- Acp2: (TS27, immunohistochemistry) PMID:23780826; (TS23, RNA in situ) PMID:16602821; 3 more
- Cebpz (CCAAT/enhancer binding protein zeta): (TS28, RT-PCR)
- Efcab6: (TS28, knock-in reporter) PMID:24194600
- Zbtb20: (TS19, RNA in situ) PMID:16602821; (TS23, RNA in situ) PMID:16602821; 4 more
- Sparcl1 (SPARC-like 1): (TS19, RNA in situ) PMID:16602821; (TS28, RNA in situ) PMID:16602821; 1 more
- Fst: (TS20, RNA in situ) PMID:7821227; (TS17, RNA in situ) PMID:7821227
- Tmem132a: (TS17, RNA in situ) PMID:35690356
- Smpd3: (TS22, RNA in situ) PMID:14681479
- Slc38a11: (TS28, knock-in reporter) PMID:24194600
- Limch1: (TS19, RNA in situ) PMID:16602821; (TS23, RNA in situ) PMID:16602821; 2 more
- Sez6: (TS23, RNA in situ) PMID:16602821; (TS19, RNA in situ) PMID:16602821; 1 more
- Cdc42: (TS28, RT-PCR)
- Dner: (TS23, RNA in situ) PMID:21267068
- Plag1: (TS17, RNA in situ) PMID:16193498
- Zwilch: (TS28, knock-in reporter) PMID:24194600
- Cyb5r1: (TS22, RNA in situ) PMID:14681479
- Amd1 (S-adenosylmethionine decarboxylase 1): (TS22, RNA in situ) PMID:14681479
- Pf4: (TS19, RNA in situ) PMID:16602821
- Tyw1: (TS28, knock-in reporter) PMID:24194600
- Egf: (TS28, RT-PCR)
- Spin1: (TS28, knock-in reporter) PMID:24194600
- Cnnm2: (TS28, RNA in situ) PMID:16602821; (TS19, RNA in situ) PMID:16602821; 2 more
- Prkcsh: (TS28, knock-in reporter) PMID:24194600
- Utrn: (TS28, RT-PCR)
- Plk2 (polo like kinase 2): (TS22, RNA in situ) PMID:14681479
- Got2: (TS22, RNA in situ) PMID:14681479
- Cep120 (centrosomal protein 120): (TS19, RNA in situ) PMID:16602821; (TS28, RNA in situ) PMID:16602821; 1 more
- Atoh7: (TS21, RNA in situ) PMID:15618518
- Uck2: (TS22, RNA in situ) PMID:14681479
- Baz1b: (TS23, RNA in situ) PMID:16602821; (TS28, RNA in situ) PMID:16602821; 1 more
- Csn1s2a: (TS23, RNA in situ) PMID:21267068
- Magea4: (TS26, RT-PCR); (TS22, RT-PCR); 1 more
- Cd83: (TS28, knock-in reporter) PMID:24194600
- Rpp25: (TS22, RNA in situ) PMID:14681479
- Rr562: (TS21, RNA in situ) PMID:11874916
- Lrig3: (TS22, RNA in situ) PMID:26651291; (TS23, RNA in situ) PMID:16602821; 2 more
- Gabrr3: (TS23, RNA in situ) PMID:16602821; (TS19, RNA in situ) PMID:16602821; 1 more
- Cd38 (CD38 antigen): (TS28, RT-PCR); (TS22, RNA in situ) PMID:14681479
- Foxj1: (TS22, RNA in situ) PMID:14681479; (TS21, RNA in situ) PMID:15618518
- Macroh2a1: (TS23, RNA in situ) PMID:16602821; (TS19, RNA in situ) PMID:16602821; 2 more
- Zfp386: (TS17, RNA in situ) PMID:15618518
- Ripply3: (TS22, RNA in situ) PMID:12466854
- Mir219a-1: (TS17, RNA in situ) PMID:26212661
- Snap91: (TS23, RNA in situ) PMID:16602821; (TS28, RNA in situ) PMID:16602821; 1 more
- Flrt2: (TS19, RNA in situ) PMID:16602821; (TS28, RNA in situ) PMID:16602821; 1 more
- Cox15: (TS28, knock-in reporter) PMID:24194600
- Plcz1 (phospholipase C, zeta 1): (TS22, RNA in situ) PMID:14681479
- Amer2: (TS22, RNA in situ) PMID:20503382; (TS19, RNA in situ) PMID:20503382
- Actl6b (actin-like 6B): (TS20, RNA in situ) PMID:12368262; (TS17, RNA in situ) PMID:12368262
- Parp9: (TS28, RNA in situ) PMID:16602821; (TS19, RNA in situ) PMID:16602821; 1 more
- Ikzf1: (TS21, RNA in situ) PMID:15618518
- Lap3: (TS22, RNA in situ) PMID:14681479
- Hspa5: (TS28, knock-in reporter) PMID:24194600; (TS28, RT-PCR)
- Fzd6: (TS20, RNA in situ) PMID:17582687; (TS17, RNA in situ) PMID:35831952; 5 more
- Dok5: (TS23, RNA in situ) PMID:16602821; (TS19, RNA in situ) PMID:16602821; 1 more
- Myo1b: (TS28, RNA in situ) PMID:16602821; (TS23, RNA in situ) PMID:16602821; 1 more
- Grb10: (TS28, RNA in situ) PMID:19515692; (TS22, RT-PCR) PMID:23106268; 1 more
- Stat5a: (TS19, RNA in situ) PMID:16602821; (TS28, RT-PCR); 2 more
- B3galnt1 (UDP-GalNAc:betaGlcNAc beta 1,3-galactosaminyltransferase, polypeptide 1): (TS22, RNA in situ) PMID:14681479
- Usf1: (TS21, RNA in situ) PMID:15618518; (TS27, RNA in situ) PMID:15618518; 1 more
- Palb2: (TS28, knock-in reporter) PMID:24194600
- Fos: (TS28, RT-PCR)

Structure: midbrain
Identifier: EMAPA:16974
Parent terms: part of brain
Child terms with annotated genes: midbrain floor plate (119); midbrain lateral wall (1414); mesencephalic vesicle (17); midbrain roof plate (1799); midbrain meninges (140); cerebral aqueduct (24); midbrain tegmentum (1555); periaqueductal grey (44); midbrain reticular formation (2); midbrain vascular element (9); substantia nigra (122); ventral tegmental area (54); cerebral peduncle (8); mesomere (46)
